microRNA set: NONMMUG021094
Species: Mus musculus
Database: miEAA, NPInter mature

microRNAs (1):
mmu-miR-186-5p
